AMER3 (Homo sapiens): relations recorded in curated interaction databases

AMER3 interacts with AMER1 (IntAct) [PMID 24251807]; APC (IntAct) [PMID 24251807]; AXIN2 (IntAct) [PMID 24251807]; RNF123 (BioGRID) [PMID 29676528].